rRNA acetylation involved in maturation of SSU-rRNA
Canis lupus familiaris, Gene Ontology annotations

Any rRNA acetylation that is involved in maturation of SSU-rRNA.

Identifier: GO:1904812
Synonyms: rRNA acetylation involved in SSU-rRNA maturation
Parent terms: is a rRNA acetylation; part of maturation of SSU-rRNA
Aspect: biological process
Evidence codes: IBA biological aspect of ancestor; IEA electronic annotation

Genes annotated directly (1):
- NAT10 (N-acetyltransferase 10): involved in, IEA; IBA
